# isolated mitochondrial myopathy

Organism: Mus musculus
Source: Alliance of Genome Resources disease annotations
Evidence codes: IEA electronic annotation; TAS traceable author statement

A mitochondrial myopathy that is characterized by onset of proximal lower limb weakness and exercise intolerance in the first decade of life and that has material basis in heterozygous mutation in the CHCHD10 gene on chromosome 22q11.

Associated genes (2):
- Chchd10 (coiled-coil-helix-coiled-coil-helix domain containing 10): implicated, TAS (Chchd10<em3Dpn>) PMID:35700042 | implicated via orthology, IEA based on CHCHD10 (Hsa), MIX17 (Sce)
- Chchd2 (coiled-coil-helix-coiled-coil-helix domain containing 2): implicated via orthology, IEA based on MIX17 (Sce)

Identifier: DOID:0081357
Synonyms: Autosomal dominant mitochondrial myopathy with exercise intolerance; IMMD; MITOCHONDRIAL MYOPATHY, ISOLATED, AUTOSOMAL DOMINANT
Parent terms: is a autosomal dominant disease; is a mitochondrial myopathy
